Gene set: PMC9880519-PUL2-13-e12191-s002.xlsx-Lung tissue-COVID-19-down-PAH-up-Lung
Species: Homo sapiens
Database: Enrichr library Rummagene signatures
Study: PMC9880519
Set type: gene sets mined from supplementary tables of open-access papers
Resource: https://rummagene.com/

Labelled up (257):
ABCG2, ACADL, ADCYAP1, ADD2, ADGRV1, AGRN, AHCYL2, AIF1L, ANK2, ANKRD29, APLP1, AREG, ARNT2, BEX1, BEX2, BEX4, BMP1, BMP3, BMP5, BMP6, BRINP3, BTG2, CADM1, CADPS, CALB2,
CASP12, CCDC102A, CCDC8, CCL21, CCR4, CCSER1, CD33, CD69, CD74, CD9, CDCA7, CDK15, CDON, CFD, CKB, CLDN18, CLEC11A, CLIC3, CNN1, CNTN1, COL4A3, COL4A4, CRIP1, CST5, CTSG,
CYGB, CYSLTR2, CYTH3, DACT2, DAPK2, DBN1, DCN, DDAH2, DENND2A, DEPP1, DLC1, DLG5, DOK6, DPT, DPYSL3, EDIL3, EDN1, EDNRA, EFS, EGR1, ENPP2, ETV5, FABP4, FAM13C, FAM184A,
FAT3, FBLN2, FCER1A, FGF1, FGF14, FGFR2, FGL2, FILIP1L, FRAS1, FRZB, FZD1, FZD7, GAS6, GGA2, GJA1, GLT8D2, GNG11, GPA33, GPC3, GPR161, HAS2, HBA1, HBA2, HBB, HBD,
HDC, HIC1, HLA-DOA, HLA-DQA1, HLA-DQA2, HLA-DQB1, HLA-DQB2, HLA-DRA, HMGCLL1, HOXD9, HPCAL4, HPGDS, HUNK, ID4, IGSF3, IL17RD, IL17RE, INSC, ISLR, ITGB6, ITM2A, JUN, KCNA3, KCNN3, KCNS3,
KIF7, KIT, KLK7, LAMA3, LAYN, LGALSL, LIMCH1, LRP4, LRRC36, LRRTM4, LTBP2, LTBP3, LTBP4, LTC4S, MALL, MB21D2, MCOLN3, MEGF11, MEGF6, MFAP4, MGP, MME, MOB3B, MS4A2, MTCL1,
MTURN, MYH10, NCKAP5, NDN, NFE2L3, NRXN3, NXN, NXPH3, OASL, OLFML3, OLR1, P2RY14, P3H2, PAQR5, PAQR7, PBXIP1, PCDH15, PCDHB2, PCOLCE2, PDE5A, PDGFA, PGM5, PGR, PI16, PLAC9,
PLCB4, PLCE1, PLPPR4, PLXDC2, PMEPA1, PPP1R16B, PREX2, PRKCQ, PRKG1, PROCR, PRRT2, PRSS12, PTGER4, RAB23, RASEF, RASSF8, REM1, RERG, RFTN2, RGS1, RGS5, RGS6, RHOBTB1, RHOH, RHOJ,
ROBO2, RPL34, RPS6KA5, SCARA3, SCARA5, SCN4B, SEMA3C, SEMA6D, SFRP1, SFTPC, SGCG, SH3GL2, SIGLEC6, SLC18A2, SLC22A17, SLIT3, SMAD9, SOCS2, SSPN, ST8SIA1, SYTL3, TCEAL7, TCF21, TLE2, TMEM132D,
TMEM243, TMEM255A, TMEM54, TMEM98, TNR, TNXA, TNXB, TOMM7, TPPP, TPPP3, TPSAB1, TPSB2, TRAPPC6A, TRIL, TRPC6, TSC22D1, TSPAN2, TSPOAP1, TWSG1, TYRP1, UPK3B, VASH1, VIM, VSIG2, VWA2,
WIF1, ZDHHC15, ZNF423, ZNF483, ZNF704, ZNF711, ZSCAN18
